# Natural killer T (NKT) cell, Liver

Organism: Homo sapiens
Source: CellMarker 2.0
Tissue: Liver
Condition: normal

Marker genes (2):
- NCAM1 (neural cell adhesion molecule 1): reported as CD56; experiment (PMID 29117436)
- CD3: experiment (PMID 29117436)

Cell Ontology: CL:0000623
Papers: Isolation, Cryopreservation, and Immunophenotyping of Human Peripheral Blood Mononuclear Cells. Current protocols in toxicology 2017 (PMID 29117436)
